Organism: Mus musculus
Source: Enrichr library MGI Mammalian Phenotype Level 4 2024
Set type: genes associated with a phenotype
Resource: http://www.informatics.jax.org/

Genes (9):
Cfl1, Cnbp, Lemd2, Lep, Nodal, Ovol2, Rad54l2, Sec23a, Tcof1

Gene set: Decreased Embryonic Neuroepithelial Cell Proliferation MP:0012706
